Gene group: Glycerol-3-phosphate o-acyltransferases (GPAT)
Species: Drosophila melanogaster
Database: FlyBase gene groups
Identifier: FBgg0001061
Parent terms: subgroup of Non-aminoacyl acyltransferases (NAAAT)

Members (3):
- Gpat4 (Glycerol-3-phosphate acyltransferase 4)
- CG15450 (uncharacterized protein)
- mino (minotaur)
